Relations of Homo sapiens NFIB in curated interaction databases, through Pathway Commons

NFIB interacts with AR (IntAct/BioGRID) [PMID 33640491, 35785414]; ARID1A (IntAct/BioGRID) [PMID 35140242]; ARID1B (IntAct/BioGRID) [PMID 35140242]; ARID3A (IntAct/BioGRID) [PMID 35140242]; ARID3B (IntAct/BioGRID) [PMID 35140242]; ATXN1 (IntAct/BioGRID) [PMID 35140242]; ATXN1L (IntAct/BioGRID) [PMID 35140242]; BCL7C (IntAct/BioGRID) [PMID 35140242]; BCL9 (IntAct/BioGRID) [PMID 35140242]; BCOR (IntAct/BioGRID) [PMID 35140242]; BRD4 (BioGRID) [PMID 32416067]; CCL8 (IntAct) [PMID 33179750]; CIC (IntAct/BioGRID) [PMID 29844126, 35140242]; CREBBP (IntAct/BioGRID) [PMID 35140242]; DNTTIP1 (IntAct/BioGRID) [PMID 35140242]; DOT1L (BioGRID) [PMID 35850772]; DPF1 (IntAct/BioGRID) [PMID 35140242]; DPF2 (IntAct/BioGRID) [PMID 35140242]; DPY30 (IntAct/BioGRID) [PMID 35140242]; DTX2 (BioGRID) [PMID 35198878]; EED (BioGRID) [PMID 24457600]; EHMT1 (IntAct/BioGRID) [PMID 35140242]; ELAVL1 (BioGRID) [PMID 19322201]; ELK3 (IntAct/BioGRID) [PMID 35140242]; EN1 (IntAct/BioGRID) [PMID 35140242].
NFIB interacts with ERG (IntAct/BioGRID) [PMID 35140242]; ESR1 (IntAct/BioGRID) [PMID 31527615]; ESR2 (BioGRID) [PMID 29509190]; ETV3 (IntAct/BioGRID) [PMID 35140242]; ETV7 (IntAct/BioGRID) [PMID 35140242]; FBRS (IntAct/BioGRID) [PMID 35140242]; FEV (IntAct/BioGRID) [PMID 35140242]; FOS (IntAct/BioGRID) [PMID 35140242]; FOXA1 (IntAct/BioGRID) [PMID 35140242]; FOXC1 (IntAct/BioGRID) [PMID 35140242]; FOXI1 (IntAct) [PMID 35140242]; FOXL1 (IntAct/BioGRID) [PMID 35140242]; FOXP1 (IntAct/BioGRID) [PMID 35140242]; FOXP4 (IntAct/BioGRID) [PMID 35140242]; GATA2 (IntAct/BioGRID) [PMID 35140242]; GATA3 (IntAct/BioGRID) [PMID 35140242]; GRK5 (BioGRID) [PMID 22952844]; GSE1 (IntAct/BioGRID) [PMID 35140242]; H2BC10 (BioGRID) [PMID 34079125]; H2BC4 (BioGRID) [PMID 34079125]; H2BC6 (BioGRID) [PMID 34079125]; H2BC7 (BioGRID) [PMID 34079125]; H2BC8 (BioGRID) [PMID 34079125]; H4C1 (BioGRID) [PMID 30804502]; H4C11 (BioGRID) [PMID 30804502].
NFIB interacts with H4C12 (BioGRID) [PMID 30804502]; H4C13 (BioGRID) [PMID 30804502]; H4C14 (BioGRID) [PMID 30804502]; H4C15 (BioGRID) [PMID 30804502]; H4C16 (BioGRID) [PMID 30804502]; H4C2 (BioGRID) [PMID 30804502]; H4C3 (BioGRID) [PMID 30804502]; H4C4 (BioGRID) [PMID 30804502]; H4C5 (BioGRID) [PMID 30804502]; H4C6 (BioGRID) [PMID 30804502]; H4C8 (BioGRID) [PMID 30804502]; H4C9 (BioGRID) [PMID 30804502]; HIVEP1 (IntAct/BioGRID) [PMID 35140242]; HMG20A (IntAct/BioGRID) [PMID 35140242]; HMG20B (IntAct/BioGRID) [PMID 35140242]; HNF1B (IntAct/BioGRID) [PMID 35140242]; HNF4A (IntAct/BioGRID) [PMID 35140242]; HNRNPL (BioGRID) [PMID 28611215]; IRF2BP1 (IntAct/BioGRID) [PMID 35140242]; IRF2BP2 (IntAct/BioGRID) [PMID 35140242]; KDM2B (IntAct/BioGRID) [PMID 35140242]; KDM6A (IntAct/BioGRID) [PMID 35140242]; KIF14 (BioGRID) [PMID 31586073]; KLF12 (IntAct/BioGRID) [PMID 35140242]; KLF16 (IntAct/BioGRID) [PMID 35140242].
NFIB interacts with KLF3 (IntAct/BioGRID) [PMID 35140242]; KLF8 (IntAct/BioGRID) [PMID 35140242]; KMT2C (IntAct/BioGRID) [PMID 35140242]; KMT2D (IntAct/BioGRID) [PMID 35140242]; LDB1 (IntAct/BioGRID) [PMID 35140242]; LHX1 (IntAct/BioGRID) [PMID 35140242]; LHX2 (IntAct/BioGRID) [PMID 35140242]; LHX3 (IntAct/BioGRID) [PMID 35140242]; LHX4 (IntAct/BioGRID) [PMID 35140242]; MAML1 (IntAct/BioGRID) [PMID 35140242]; MEN1 (BioGRID) [PMID 35850772]; METTL3 (IntAct/BioGRID) [PMID 29507755]; MIDEAS (IntAct/BioGRID) [PMID 35140242]; MKRN2 (BioGRID) [PMID 32460013]; NCOA3 (IntAct/BioGRID) [PMID 35140242]; NCOR1 (IntAct/BioGRID) [PMID 35140242]; NCOR2 (IntAct/BioGRID) [PMID 35140242]; NFIA (IntAct/BioGRID) [PMID 26871637, 28514442, 33961781, 35140242]; NFIC (IntAct/DIP/BioGRID/HPRD) [PMID 9099724, 25258084, 28514442, 33961781, 35140242]; NFIX (IntAct/BioGRID/HPRD) [PMID 9099724, 26871637, 28514442, 33961781, 35140242]; NHLH1 (BioGRID) [PMID 35140242]; NKX2-4 (IntAct/BioGRID) [PMID 35140242]; NR2C1 (IntAct/BioGRID) [PMID 35140242]; NR3C1 (BioGRID) [PMID 31182584]; NUP35 (BioGRID) [PMID 32344865].
NFIB interacts with NXF1 (BioGRID) [PMID 29395067]; PAGR1 (IntAct/BioGRID) [PMID 35140242]; PARP1 (BioGRID) [PMID 34079125]; PAX2 (IntAct/BioGRID) [PMID 35140242]; PAX5 (BioGRID) [PMID 35140242]; PAX6 (IntAct/BioGRID) [PMID 35140242]; PAX7 (IntAct/BioGRID) [PMID 35140242]; PAX8 (IntAct/BioGRID) [PMID 35140242]; PAX9 (IntAct/BioGRID) [PMID 35140242]; PAXIP1 (IntAct/BioGRID) [PMID 35140242]; PCGF1 (IntAct/BioGRID) [PMID 35140242]; PER2 (IntAct) [PMID 26496610]; PRDM1 (IntAct) [PMID 35140242]; PRNP (BioGRID) [PMID 36543142]; PRR12 (IntAct/BioGRID) [PMID 35140242]; RCOR1 (IntAct/BioGRID) [PMID 35140242]; RCOR3 (IntAct/BioGRID) [PMID 35140242]; RFX1 (BioGRID/HPRD) [PMID 12624117]; RLF (IntAct/BioGRID) [PMID 35140242]; RLIM (IntAct/BioGRID) [PMID 35140242]; SASS6 (IntAct/BioGRID) [PMID 26496610]; SATB2 (IntAct/BioGRID) [PMID 35140242]; SFN (BioGRID) [PMID 35140242]; SMARCA2 (IntAct/BioGRID) [PMID 35140242]; SMARCB1 (IntAct/BioGRID) [PMID 35140242].
NFIB interacts with SMARCD1 (IntAct/BioGRID) [PMID 35140242]; SMARCD2 (IntAct/BioGRID) [PMID 35140242]; SOX10 (IntAct/BioGRID) [PMID 35140242]; SOX15 (IntAct/BioGRID) [PMID 35140242]; SOX17 (IntAct/BioGRID) [PMID 35140242]; SOX2 (IntAct/BioGRID) [PMID 21532573, 28794006, 35140242]; SOX5 (IntAct/BioGRID) [PMID 35140242]; SOX6 (IntAct/BioGRID) [PMID 35140242]; SOX7 (IntAct) [PMID 35016035]; SOX9 (IntAct) [PMID 35140242]; SP7 (IntAct/BioGRID) [PMID 35140242]; SSBP1 (IntAct/BioGRID) [PMID 35140242]; SSBP3 (IntAct/BioGRID) [PMID 35140242]; TBL1X (IntAct/BioGRID) [PMID 35140242]; TBL1XR1 (IntAct/BioGRID) [PMID 35140242]; TBR1 (IntAct/BioGRID) [PMID 35140242]; TBXT (IntAct/BioGRID) [PMID 35140242]; TEAD1 (IntAct/BioGRID) [PMID 35140242]; TLE1 (IntAct/BioGRID) [PMID 35140242]; TLE3 (IntAct/BioGRID) [PMID 35140242, 37689310]; TLE5 (IntAct/BioGRID) [PMID 35140242]; TLX1 (IntAct/BioGRID) [PMID 35140242]; TLX2 (IntAct/BioGRID) [PMID 35140242]; TLX3 (IntAct/BioGRID) [PMID 35140242]; TNFSF18 (IntAct) [PMID 33179750].
NFIB interacts with TRPS1 (IntAct/BioGRID) [PMID 35140242]; UNK (BioGRID) [PMID 25737280]; VSX1 (IntAct/BioGRID) [PMID 35140242]; XRCC5 (IntAct/BioGRID) [PMID 26496610]; YY1 (IntAct) [PMID 35140242]; ZNF148 (IntAct/BioGRID) [PMID 35140242]; ZNF263 (BioGRID) [PMID 32051553]; ZNF281 (IntAct/BioGRID) [PMID 35140242]; ZNF608 (IntAct/BioGRID) [PMID 35140242]; ZNF609 (IntAct/BioGRID) [PMID 35140242]; ZNF644 (IntAct/BioGRID) [PMID 35140242].